# ZNF224

Organism: Homo sapiens
Source: miEAA, miRTarBase mature

microRNAs (28):
hsa-miR-130a-3p, hsa-miR-130b-3p, hsa-miR-301a-3p, hsa-miR-301b-3p, hsa-miR-3163, hsa-miR-32-5p, hsa-miR-33a-3p, hsa-miR-3666, hsa-miR-3913-3p, hsa-miR-409-3p, hsa-miR-4295, hsa-miR-4480, hsa-miR-4520-2-3p, hsa-miR-4520-3p, hsa-miR-4529-3p, hsa-miR-454-3p, hsa-miR-4786-3p, hsa-miR-505-5p, hsa-miR-519a-3p, hsa-miR-519b-3p, hsa-miR-519c-3p, hsa-miR-6512-5p, hsa-miR-665, hsa-miR-671-5p, hsa-miR-7850-5p,
hsa-miR-92a-3p, hsa-miR-92b-3p, hsa-miR-95-5p
